Organism: Candidozyma auris
Source: Gene Ontology annotations
Aspect: biological process
Evidence codes: IEA electronic annotation

Genes annotated directly: acts upstream of or within, IEA (4):
B9J08_005463, B9J08_003430, CJI97_000538, CJI97_003328

Further genes annotated to more specific terms (12):
B9J08_000567 B9J08_001068 B9J08_001088 B9J08_001240 B9J08_002414 B9J08_002633 B9J08_002639 B9J08_002755 B9J08_003484 B9J08_004403 B9J08_005478 CJI97_000111

GO term: mitochondrion organization
A process that is carried out at the cellular level which results in the assembly, arrangement of constituent parts, or disassembly of a mitochondrion; includes mitochondrial morphogenesis and distribution, and replication of the mitochondrial genome as well as synthesis of new mitochondrial components.
Identifier: GO:0007005
Synonyms: mitochondria organization; mitochondrial biogenesis; mitochondrial organization; mitochondrion biogenesis; mitochondrion organisation
Parent terms: is a organelle organization
Child terms with annotated genes: mitochondrial fission (2); mitochondrial membrane organization (4); mitochondrial respiratory chain complex assembly (6); mitochondrial protein catabolic process (1)
